Organism: Caenorhabditis elegans
Source: Gene Ontology annotations
Aspect: cellular component
Evidence codes: NAS non-traceable author statement

Genes annotated directly (2):
- ccnk-1 (Cyclin-like domain-containing protein): part of, NAS PMID:23903194
- cdk-12 (Cyclin-dependent kinase 12): part of, NAS PMID:23903194

GO term: cyclin K-CDK12 complex
A protein complex consisting of cyclin Kand cyclin-dependent kinase 12 (CDK12). Cyclins are characterized by periodicity in protein abundance throughout the cell cycle. Cyclin-dependent kinases represent a family of serine/threonine protein kinases that become active upon binding to a cyclin regulatory partner.
Identifier: GO:0002944
Parent terms: is a cyclin-dependent protein kinase holoenzyme complex
